microRNA set: G protein-coupled opioid receptor signaling pathway (GO:0038003)
Species: Mus musculus
Database: miEAA, GO Annotations indirect mature

microRNAs (10):
mmu-miR-339-3p mmu-miR-19b-3p mmu-miR-466l-5p mmu-miR-466i-5p mmu-miR-466k mmu-miR-425-5p mmu-miR-466d-5p mmu-miR-34b-5p mmu-miR-30e-5p mmu-miR-17-5p
